# establishment of mitotic spindle localization

Organism: Bos taurus
Source: Gene Ontology annotations
Aspect: biological process
Evidence codes: IBA biological aspect of ancestor; IEA electronic annotation

The cell cycle process in which the directed movement of the mitotic spindle to a specific location in the cell occurs.

Genes annotated directly (2):
- KPNB1 (karyopherin subunit beta 1): involved in, IEA
- NUSAP1 (nucleolar and spindle associated protein 1): involved in, IEA; IBA

Further genes annotated to more specific terms (20):
- ENKD1 (enkurin domain containing 1)
- MAPRE1 (microtubule associated protein RP/EB family member 1)
- KAT5 (lysine acetyltransferase 5)
- NDEL1 (nudE neurodevelopment protein 1 like 1)
- GPSM2 (G protein signaling modulator 2)
- DYNLT1 (dynein light chain Tctex-type 1)
- MISP (mitotic spindle positioning)
- NDC80 (NDC80 kinetochore complex component)
- ZW10 (zw10 kinetochore protein)
- PKHD1 (PKHD1 ciliary IPT domain containing fibrocystin/polyductin)
- NSFL1C (NSFL1 cofactor)
- GJA1 (gap junction protein alpha 1)
- UBXN2B (UBX domain protein 2B)
- ARHGEF2 (Rho/Rac guanine nucleotide exchange factor 2)
- SPDL1 (spindle apparatus coiled-coil protein 1)
- NDE1 (nudE neurodevelopment protein 1)
- HTT (huntingtin)
- PAFAH1B1 (platelet activating factor acetylhydrolase 1b regulatory subunit 1)
- HDAC3 (histone deacetylase 3)
- SAPCD2 (suppressor APC domain containing 2)

Identifier: GO:0040001
Synonyms: establishment of mitotic spindle localisation; mitotic spindle positioning; mitotic spindle positioning or orientation; spindle positioning involved in mitotic cell cycle
Parent terms: is a establishment of spindle localization; is a microtubule cytoskeleton organization involved in mitosis
Child terms with annotated genes: establishment of mitotic spindle orientation (20)
